GO term: polymeric cytoskeletal fiber
Species: Sus scrofa
Database: Gene Ontology annotations
Description: A component of the cytoskeleton consisting of a homo or heteropolymeric fiber constructed from an indeterminate number of protein subunits.
Identifier: GO:0099513
Parent terms: is a supramolecular fiber; part of cytoskeleton
Child terms with annotated genes: outer dense fiber (2); microtubule (276); intermediate filament (121); actin filament (88)
Aspect: cellular component
Further genes annotated only to more specific terms: 480
Evidence codes: IEA electronic annotation

Genes annotated directly (2):
- ODF1 (outer dense fiber of sperm tails 1): located in, IEA
- DST (dystonin): located in, IEA
